Organism: Homo sapiens
Source: Enrichr library Rummagene signatures
Set type: gene sets mined from supplementary tables of open-access papers
Resource: https://rummagene.com/

Labelled down (766):
SMC3 LIN28A GLRX5 SPINK13 RFC4 AREG SLC35B2 CKS2 RUVBL2 GNG11 HELLS CENPW H4C11 CMSS1 IMPDH2 CKLF PBK ZCRB1 HNRNPAB CSE1L TROAP PHGDH KIF4B ECT2 RAD23A
CLPP TESMIN PDZK1 BOLA3 CHPT1 AHCTF1 UBE2C CDT1 LYAR CCT7 ACYP1 RBMX NOLC1 ZNF639 RRP1B NDUFS8 NCAPD3 TMEM147 TPX2 CDCA5 LMNB1 NDUFAF4 RFC5 PDZD11 SNRPF
TOMM40 ASPM LAGE3 SNF8 DEK AURKA JPT1 FANCD2 HSPA14 TSR3 SKA2 TACC3 CDV3 NEK2 LRRC59 TMEM106C CDKN2C HMGN2 RPSA2 TPRKB RITA1 RPS3A RANBP1 BRCA1 GMNN
HRAS AURKB COPRS RPS25 NDUFC1 MRPL11 MRPS16 TFDP1 STYX GLO1 SUDS3 PSMC3 MRPL4 ANAPC11 SLC52A1 RPL8 PDAP1 RPS5 TMEM160 CISD1 CNOT7 ZNF511 SNRPA1 HNRNPA1 NCAPH2
RPL37AP8 PGAM5 RRP7A PTMA FLAD1 RPS3 SLF2 NAA11 PGP DLGAP5 MCM2 ITGAE CACYBP RNASEH1 OXA1L DUS1L CHRAC1 PAXX TOPBP1 RPL27 RPL19 KPNB1 FBXO5 EIF3H EEF1B2
DNAJC9 PTTG2 KIF20A AHCY NPM3 EZH2 H4C5 SNRPB RPS6 CDKN2D BOD1L2 RPL13A PMF1-BGLAP SMS PLK1 RPL31 SAPCD2 SUCLG1 C1QBP COMMD5 TSEN34 HMGN1 GCSH MELK MRPL24
ANKRD9 RPS12 NUCKS1 CHCHD2P9 TEX30 MCM5 POMGNT2 MPP7 ANLN MRPL57 RRP36 RACK1 VARS1 SFXN2 TMEM129 NME4 UQCC3 PIF1 RPS24 NXT1 AMZ2 DHFR2 SNX24 SF3B5 PAK4
IMMP1L TFDP3 MACROH2A1 BIRC5 SQLE POLD2 CXCL12 AGR2 ANAPC7 KNSTRN TOP2A CBX5 MCM10 LSM6 NAA20 WBP11 NMU RFC2 EIF3I KARS1 MAD2L1 COX17 DR1 HNRNPA1L3 TMEM123
COX7B GOT1 UHRF1 CCHCR1 RECQL4 ECHS1 RPS26P11 TMA7 MRPL3 ZWINT CDK16 SSBP4 CDC25B AKR7A2 GTSE1 GSTO1 CNBP COMMD4 DHFR AMZ1 TIMM10 TEAD4 PGAM4 EIF2B1 PMF1
TPMT H2AZ2 IFRD2 GINS1 REEP4 MRM2 RPL35A AKR7A3 AMD1 FDPS MAPK13 CNIH2 DBF4 LRRCC1 PTBP1 CYCS MRPL14 RAPGEFL1 PPP1R14B TEDC2 PA2G4 MRPL37 DHTKD1 UNG MPC1
GTF3A CDCA4 LSM3 CENPK LMNB2 FKBP4 H4C12 CRLS1 MZT1 SLC25A10 MYO19 RPL11 PTPMT1 KIF23 KCTD6 THOC7 NAXE CIT CCND3 NME1 H4C9 H4C6 EBPL KIF4A MOCS2
RHEB SRSF3 CCDC124 ARL6IP1 SAC3D1 SUV39H2 CCNB1 NSD2 NUDT1 CCNF RRM2 DNMT1 TRMT112 ATAD2 RECQL TXNL4A ARL6IP4 RNASEH2B RPS29 INO80E PNN FDFT1 MCM4 PSMC3IP NTAQ1
DEPDC1 SGO1 RPS18 MRPL12 RPS4X MICOS10-NBL1 ACOX2 RPL12 DTYMK MTDH JTB SLC25A19 GAS2L3 RALY SUZ12 ECE2 SMIM13 BOD1 EPN1 NUP62 GAS6 IPO7 PRDX3 SACK1D RAD21
TFF3 CYC1 POLR2E MRPL18 PLP2 MICOS10 AGR3 RPS15A BAZ1B USP1 BCL2L12 RPS19 CGREF1 VKORC1 NUDCD2 DNPH1 CENPF FBL SAAL1 CISD3 SLC29A1 COMTD1 ANAPC5 MRPS7 NASP
SRSF7 PRPF38B RPS10 GRK6 SRSF2 RPL36A HMBS CCDC14 RPS26 LIMS1 POC1A NUDC RPL37A RPSA DYNC2I2 CENPA RTKN2 CLN6 SSRP1 NDUFA2 HMGB2 RPS16 EIF2D PRELID3B AIMP2
ZMYND19 RPS14 ORAI1 NUBP2 GGH SLC25A5 TOR3A OIP5 FAM216A TIMELESS H2AZ1 TEDC1 RPS6KB2 SNRPGP15 TMEM70 RPL5 ALYREF TMA7B MCM3 CHEK1 TCF19 IGFBP4 AIFM1 DYNLT2B DCUN1D5
RIF1 CCT6A UBE2D2 RWDD1 RPS8 SNRPE ATP5MF RNASEH2C KLHDC3 TAF3 SET SLC25A3 RPL32 CDC20 MT1X MT2A TECR CCT5 SPAG5 NOP58 COX20 TIMCC PTGER3 SETSIP ARMC6
NAA10 RPS28 HSPBP1 TRABD AKR7L H4C14 MRPL43 SMC4 FOXM1 E2F1 RUVBL1 HDGF H4C4 NUF2 CDCA7L SNX8 SUMO3 DKC1 NELFE EIF3E CENPE NUP107 ATAD5 AUP1 ORC6
CDKN3 SIGMAR1 RPL23A H4C3 PDZK1P1 LY6E RPLP1 WDR74 RPS15 HIRIP3 APRT ARHGAP11A SIVA1 CENPM FUS RPL39 PET117 UQCC2 CCDC167 HMGB1 RNPS1 PSMB6 YDJC VDAC3 BRIX1
XTBD1 KIF20B PXMP2 TOMM5 CDCA3 EIF4EBP1 RAD51C TRAP1 TRIP13 TFAM HIKESHI SLC27A5 CTNNAL1 NBL1 SHCBP1 BCL7C PGAP2 BUD23 ASRGL1 RPL7 RNASEH2A ATG3 TPGS2 POP7 NCAPG
EBP UBE2S SNRPD1 CCM2 LETM1 MYBL1 RMI2 RPS2 H4C15 SPATC1L BCKDK RPL14 RPL24 KCNS3 NHP2 SPDL1 TMUB1 SBDS RPL15 PTDSS1 SDF2L1 RPS21 NDUFS6 RHNO1 UBL4A
MZT2B GLRX3 H4C1 CHRNA5 CCDC85B SYNGR1 HNRNPA2B1 CCNO MND1 SSU72 PHB1 TUBB ANP32B ARPC1A H4C8 CENPN CENPU PRR11 HMGA1 LRR1 SYCP2 TBC1D7 ARL3 DDX46 ATP5MJ
CMC2 CYP1B1 MIS18A MEA1 RPL9 HMGN3 NT5DC2 PKMYT1 SNRPG SDHAF1 MGAT2 H4C13 ATPAF1 RPL37 KPNA2 URI1 TCOF1 PREX1 SNRPA NRGN CBX3 MYBL2 SLC25A26 HSPD1 TYMS
PIGBOS1 GSTO2 RPS23 H2AX SLC1A5 GTPBP4 DTD1 MYCBP H4C2 RPL30 RHOD SLC25A39 RPL28 BARD1 DRAP1 GINS2 RRP7BP MRPL16 PRKRA NDUFB8 CINP RPL27A FEN1 MKKS RPL21
CTDNEP1 PAICS DUT MKI67 GPN3 PRIM1 STMN1 H4C16 PDCD5 PITX1 HAX1 NSMCE4A CLTB RPS13 TUBA1C UBE2T CCDC34 TK1 RPA3 RPL3 CDCA8 PPP1CC RPS27A RFC1 ZDHHC6
SVIP SPC24 RPL39L RSRC2 GPAA1 GPATCH4 YBX1 LSM4 CDK1 PCNP SMC2 LSM2 HNRNPA1L2 SLC36A4 RPL18 ETNK2 RPL29 FANCI EI24 NABP2 CEP55 EIF3K CCNB2 RAN RPS20
CDC6 TMEM68 COQ6 CCP110 POLR2L IMPA2 PGAM1 NFATC2IP SRM DOK7 SRSF1 MAGOHB KIF11 DCAF13 FADD RPL18A RPLP0P6 RNF26 HCCS LRRC45 MCRIP2 RCCD1 ZDHHC12 OLFML3 SNRPC
VTI1B RBIS RERG DSCC1 STC2 ZCCHC17 RPS9 FHL2 PHF19 CUEDC2 ACAT2 RPS7 ERI3 TUBA1B RRM1 RPLP2 SPC25 VRK1 CCDC86 KAT2A NOP56 NT5C3B ISYNA1 ISOC2 PCLAF
HAT1 HINT1 MRPS25 ZCCHC9 SLC52A2 PRC1 ARPC1B COX8A TRIM28 PARL RPL36 PEMT PTTG1 PCNA PARP1 RSRC1 ANP32E VSIG10 VDAC2 YBX2 ATP5MC1 CIAO2A SLC35A4 HIGD1A UBE2G2
PRADC1 PTGES2 RBBP7 PARPBP PRPS2 CCNA2 BRI3BP KIFC1 OGFRL1 MRPL17 PPIF DDX50 CKS1B RPL7A RPS17 ZFAND1 TPD52L1 CNIH1 TMEM97 MZT2A PDHA1 PTTG3P TIPRL MRPL42 TSPAN13
TUBG1 LSM5 HMMR POLR3K CHCHD2 GTF3C6 RPLP0 SNRNP25 RPL6 ESR1 NUSAP1 RACGAP1 CENPH PRELID1 TMPO RPL13

Gene set: PMC6718416-41467 2019 11721 MOESM6 ESM.xlsx-preAdapted SWNE down-Unnamed 0
Study: PMC6718416
